exudative vitreoretinopathy 1
Homo sapiens, GenCC gene-disease validity submissions

Identifier: MONDO:0007589

Genes (1):
- FZD4 (frizzled class receptor 4): definitive (semidominant, Ambry Genetics); strong (autosomal dominant, Labcorp Genetics (formerly Invitae)) PMID:14750620 PMID:20301326; limited (unknown, Labcorp Genetics (formerly Invitae)) PMID:20141357 PMID:23441120; definitive (autosomal dominant, G2P) PMID:12172548 PMID:14507768; 1 more
